# melancholic depression

Organism: Rattus norvegicus
Source: Rat Genome Database disease ontology annotations
Evidence codes: ISS sequence or structural similarity

A major depressive disorder characterized by near-complete absence of pleasure.

Genes annotated directly: ISS from MouseDO (4):
- Tph2 (tryptophan hydroxylase 2)
- Disc1 (DISC1 scaffold protein)
- Morc1 (MORC family CW-type zinc finger 1)
- Hap1 (huntingtin-associated protein 1)

Further genes annotated to more specific terms (3):
- Gabrd (gamma-aminobutyric acid type A receptor subunit delta)
- Tph1 (tryptophan hydroxylase 1)
- Il10 (interleukin 10)

Identifier: DOID:1595
Synonyms: clinical depression; endogenous depression; major depressive disorder with melancholic features; melancholia; melancholias
Parent terms: is a major depressive disorder
Child terms with annotated genes: postpartum depression (3)
